# GATA2 (GATA binding protein 2)

Organism: Homo sapiens
Source: RegNetwork

Targets (1157):
AADACP1, AAK1, AASDH, ABCB10, ABCB4, ABCC13, ABCG5, ABI2, ABL1, ABRAXAS1, ACCSL, ACHE, ACIN1, ACSL5, ACTBL2, ACVRL1, ADAM10, ADAM9, ADAP1, ADCY6, ADGRD1, ADGRF1, ADGRL4, ADH1A, ADH6,
ADORA2A-AS1, AFMID, AFP, AGFG2, AGO1, AGT, AHSG, AIF1L, AKR1C1, AKR1E2, AKT1, ALB, ALDH18A1, ALDOC, ALKBH7, ALOX5AP, AMDHD1, AMN, AMN1, AMOTL2, AMPD3, ANG, ANGPT2, ANGPTL5, ANKRD1,
ANKRD30BL, ANKRD39, ANKRD40, ANKS1A, ANXA2, ANXA3, ANXA9, AOC3, AP1G2, AP2M1, APIP, APMAP, APOH, AQP10, AR, ARFGEF2, ARHGAP22, ARHGDIB, ARHGEF10L, ARID1A, ARL6IP5, ARRDC3-AS1, ART4, ARVCF, ASAP1,
ASB14, ASIC1, ASL, ATF6B, ATG4C, ATP1A1-AS1, ATP5PD, ATP6V0A1, ATP6V1F, ATP6V1G2, ATP6V1G2-DDX39B, ATP8B1, ATP8B2, ATXN1L, AZGP1, B4GALT4, B9D2, BAHCC1, BAZ2B, BCAR3, BCKDHB, BCL10, BCL2L2, BCL7B, BCO2,
BCR, BEND3, BLCAP, BLVRB, BMP6, BMX, BNC1, BPIFB4, BRCA1, BRMS1L, BSDC1, BST2, BTG2, BTN1A1, C12orf42, C12orf57, C1orf116, C1orf226, C1QTNF6, C1R, C1S, C21orf58, C3, C4orf51, C5orf24,
C8orf74, CA5A, CACNA2D4, CAP1, CAPN2, CASS4, CBX3P2, CBX5, CCDC116, CCDC159, CCDC196, CCDC88B, CCL14, CCL2, CCL27, CCN2, CCNG2, CD226, CD34, CD4, CD59, CD7, CD93, CD99, CDK6,
CDKN1C, CDRT15P3, CEACAM1, CEACAM16, CEBPA, CELA2A, CELF2, CELF4, CEMIP, CENPBD2P, CENPL, CEP126, CES1, CFAP44, CFLAR, CHCHD7, CHIC2, CHST11, CHST4, CIDEB, CLCN3, CLCN6, CLDN11, CLDN14, CLDN2,
CLIC5, CLN8, CLRN3, CLU, CLUL1, CMIP, CNKSR3, CNOT3, CNOT7, CNPPD1, CNRIP1, COA8, COL18A1-AS2, COL1A2, COL4A2, COL4A2-AS1, COL6A3, COL6A5, COL9A2, COL9A3, COLEC12, COMMD7, COMT, COPG1, COX7A2L,
CPEB1, CPEB4, CPN2, CPVL, CR1L, CREB3L4, CRIP1, CRKL, CROCCP2, CRYAB, CSF2, CSNK2A3, CTNND1, CTSH, CXCL13, CXCL16, CXCL2, CXCL8, CXCR3, CYB561, CYB5D1, CYBB, CYP3A43, DBT, DCAF11,
DCHS1, DCN, DCP1A, DDA1, DDIT4L, DDX47, DDX5, DEFB136, DEGS1, DGCR8, DHCR24, DHRS2, DKK1, DLAT, DLEU7, DLGAP1-AS1, DLK1, DNAAF5, DNAJB2, DNAJB8, DNMT3A, DOCK11, DOCK9, DOLK, DPEP1,
DPPA2P3, DPYSL2, DPYSL3, DRC7, DSG4, DSPP, DTD2, DUSP1, DUSP2, DUSP23, DUSP6, DUSP9, DVL2, E2F1, EBI3, ECE1, EDA, EDN1, EFHD2, EFNA3, EGFL7, EGFR-AS1, EGR1, EHF, EIF4A1,
EIF4G1, ELOF1, ELOVL2, EN1, ENC1, ENO1, ENO3, EPB41, EPB42, EPHB4, EPO, EPS8L3, ERAP2, ERBB3, ERG, ERMAP, ERV3-1, ERVW-1, ESAM, ESM1, ESRRG, ESYT1, ETFB, ETV1, ETV2,
ETV3, ETV4, EVA1C, EVC, EYA1, EYS, FABP1, FABP3, FAM107B, FAM110A, FAM110D, FAM124B, FAM186A, FAM241A, FAM32A, FAM43A, FAM78A, FANK1, FAXDC2, FBLIM1, FBXL20, FBXO17, FBXW4P1, FCER1A, FCGR2A,
FCGR2C, FCGR3A, FERMT2, FERMT3, FGF13, FGL1, FHL2, FIBCD1, FKBP1A, FKBP9, FKBPL, FLI1, FLOT1, FLRT2, FLVCR1-DT, FMO5, FN1, FOS, FOXD4, FOXD4L1, FOXD4L3, FOXD4L4, FOXD4L5, FOXD4L6, FOXF1,
FOXL1, FOXO3, FOXP2, FREM1, FTCDNL1, FTSJ1, FUOM, FUT5, FUT6, FXYD1, G6PC1, GADD45A, GAGE1, GAGE12F, GAGE2B, GAGE2C, GAGE2D, GAGE4, GAPDH, GATA1, GATA2, GATA6, GBA2, GCC1, GDAP2,
GDPD3, GFM1, GFOD1, GGT5, GIMAP4, GJA4, GLIS3, GLIS3-AS1, GLTPD2, GMPPA, GNAZ, GNB1L, GNG11, GNG12, GNGT2, GNL1, GNL2, GNS, GOLGA2, GON7, GP1BB, GPC3, GPR132, GPR158-AS1, GPR162,
GPR21, GPRC5A, GPRC5C, GPX2, GRAMD1A, GSDMB, GTPBP2, GUCA1B, GYPB, GYPE, H1-1, H2AC11, H2AC7, H2AX, H2AZ2, H2BC11, H2BC15, H2BC7, H2BC8, H3C4, H4C16, H4C2, H4C3, H4C4, H4C5,
H4C9, HAMP, HBD, HDAC3, HDAC5, HDC, HEBP2, HECTD3, HEMGN, HEPACAM, HERC1, HES1, HHEX, HILPDA, HIRA, HIVEP1, HIVEP2, HK1, HLF, HMBS, HMGN2, HMGN3-AS1, HNF1A, HNMT, HNRNPF,
HOOK3, HOXA11-AS, HOXA2, HOXA3, HOXA5, HOXA6, HOXB-AS3, HOXC8, HOXD1, HOXD4, HP, HPD, HPN, HPSE2, HSD17B2, HSF5, HSP90B3P, HSPA9, HSPB2, HSPB2-C11orf52, HSPG2, HVCN1, HYAL1, ICAM2, IER3,
IGFBP5, IGLL5, IGSF1, IKZF5, IL13, IL13RA2, IL18BP, IL1RAPL2, IL1RN, IL33R, IL34, IMPG1, ING3, INHA, INSIG2, INSYN2B, INTS14, IRF2BP2, ISCA1, ISM2, ITGA2, ITGA2B, ITGA3, ITIH2, ITPR1,
ITPRID2, JUN, JUP, KAT6B, KCNH2, KCNJ2-AS1, KCNK3, KCNN3, KCTD12, KLF1, KLF3-AS1, KRT10, KRT10-AS1, KRT17, KRT19, KRT3, KRT71, KRT73, KRT80, KRTAP21-1, KYAT1, LAMA4, LAMB1, LAMC3, LBH,
LCAT, LCNL1, LEKR1, LGALS4, LGR5, LGR6, LIMS1, LINC00161, LINC00298, LINC00520, LINC00558, LINC00589, LINC00607, LINC01011, LINC01121, LINC01124, LINC01270, LINC01554, LIPC, LIPH, LMCD1, LNPEP, LOC100128239, LOC100128770, LOC100133315,
LOC100134368, LOC100506124, LOC100506368, LOC100507547, LOC642366, LOC646999, LOC729603, LOC729970, LOX, LPAR1, LPCAT2, LPP, LRCH4, LRIG2, LRIG3, LRP1, LRP2, LRRC32, LRRC37A3, LRRC61, LRRC74BNL, LRRC8A, LTBP2, LY6S-AS1, LYL1,
LYPD1, LYPLA2, LYZ, LZTR1, MACC1, MAD2L1BP, MALAT1, MAN1C1, MAN2A2, MAP1LC3A, MAP2K6, MAP3K14, MAP4, MAP4K5, MAPK1, MAPK13, MAPKAPK5, MAPKAPK5-AS1, MAPRE2, MARVELD1, MASP1, MATN1, MBNL3, MBOAT7, MCFD2,
MDH1, MECP2, MED15, MEGF8, MEST, MESTIT1, MGAT3, MGC15885, MID1, MIDEAS, MIR1205, MIR1234, MIR1244-1, MIR1244-2, MIR1244-3, MIR1286, MIR217, MIR3131, MIR3142, MIR3675, MIR4256, MIR4280, MIR4297, MIR4322, MIR4484,
MIR4498, MIR4500HG, MIR4729, MIR4766, MIR548F1, MIR548F2, MLH1, MMD, MMP1, MMRN1, MOB1B, MOGAT2, MOGAT3, MPP4, MRGPRE, MRGPRF, MRPL10, MRPL34, MRPL40, MS4A2, MSMP, MST1, MST1P2, MT2A, MTHFR,
MTRFR, MTTP, MTX2, MYC, MYCT1, MYF5, MYH13, MYL12A, MYO18A, MYO7A, MYOF, NAA38, NAPSA, NBPF1, NCDN, NCLN, NCOA7, NDRG2, NDST1, NEAT1, NEK3, NEK6, NELFB, NEMF, NFE2,
NFIB, NFX1, NKD1, NLE1, NMI, NMNAT2, NNAT, NOS3, NOTUM, NPIPA1, NPL, NR0B2, NR2F2, NR3C1, NR5A1, NREP, NRG1, NTF3, NTM, NTRK3-AS1, NTSR1, NUMB, NUP214, NXT2, OAZ1,
OIP5, OPHN1, OPTN, OR10V1, OR4D10, OR51A7, OR8D4, ORMDL3, OSBPL5, OSGIN1, OXCT1, P2RX6, PA2G4P4, PABIR1, PACRGL, PAPPA, PCDHAC2, PCIF1, PCNT, PCNX1, PCOLCE, PCSK6, PDCD1LG2, PDCL, PDE4DIP,
PDGFRA, PDGFRB, PDIA5, PDZD8, PDZK1IP1, PECAM1, PECR, PEG10, PFDN1, PGC, PHF19, PHLDB1, PHLDB2, PI4KA, PICALM, PIGV, PIGZ, PIK3CA, PIN1P1, PITHD1, PKD2L2, PKIA, PKIG, PKLR, PKM,
PKNOX2, PLCB2, PLEKHA4, PLEKHA8P1, PLEKHG6, PLPPR4, PLS1, PLXDC2, PLXNC1, PLXND1, PMF1, PML, PNP, POGZ, POLE4, POLR3B, POSTN, POU1F1, POU3F4, PP2D1, PPA1, PPARG, PPIL2, PPM1F, PPOX,
PPP1R12B, PPP1R15A, PPP1R15B, PPP1R36, PPP1R9B, PPP3CA-DT, PRAME, PRAME-AS, PRCD, PRELID1, PRG2, PRKAB1, PRMT1, PROCR, PRODH2, PROK1, PROSER2-AS1, PRPF38B, PRR15L, PRR29, PRRT1, PRSS22, PSAP, PSIP1, PSMC6,
PSMD9, PTBP2, PTEN, PTGES3L-AARSD1, PTGS1, PTK7, PTMA, PTPMT1, PTPN6, PTPRB, PTPRVP, PTTG1IP, PURG, PXN, PYCR2, QKI, QRFP, QRICH2, QSOX1, RAB17, RAB1B, RAB34, RAB36, RAB37, RAB42,
RABGAP1L, RAI14, RAMP2, RANBP1, RARA, RARB, RASA2, RASA3, RASAL3, RBBP4, RBFOX2, RBM27, RBM41, RBPJ, RBPJL, RCC1, RCSD1, RELN, REPIN1, RGP1, RGS3, RGS5, RGS7BP, RHAG, RHBDD2,
RHBG, RHCE, RHNO1, RHOBTB3, RHOJ, RIOK1, RIPOR1, RIPOR3, RNASE1, RNASE4, RNASET2, RNF121, RNF168, RNF170, RNU11, ROBO4, ROCK1P1, RPL13AP20, RPL8, RPS10, RPS26, RREB1, RRM1, RSKR, RSPH14,
RTL10, RUNX1T1, RUSF1, RXRA, S100Z, S1PR1, SACK1A, SAMSN1, SBF2-AS1, SCAI, SCARNA11, SCARNA27, SCP2D1, SDCBP, SDCBP2, SDE2, SDF2L1, SEC13, SEC22B, SEC31A, SELENOP, SEMA3A, SEMA5B, SEPHS2, SEPTIN5,
SERBP1, SERPINA1, SERPINA11, SERPINA3, SERPINA4, SERPINA5, SERPINB2, SERPIND1, SERPINE1, SERPINF2, SFPQ, SGK1, SH2B3, SH2D3C, SH3TC2, SHE, SIN3B, SIRT6, SLC12A3, SLC13A3, SLC18A1, SLC1A5, SLC24A4, SLC25A1, SLC25A11,
SLC25A31, SLC25A37, SLC26A7, SLC27A2, SLC2A1, SLC32A1, SLC35D1, SLC38A8, SLC39A3, SLC39A5, SLC40A1, SLC44A1, SLC47A1, SLC4A1, SLC6A19, SLC6A9, SLC7A8, SLEAR, SMAD5, SMAD7, SMARCA5, SMCO1, SMCO2, SMG7-AS1, SMIM3,
SMIM45, SMNDC1, SMO, SNAP29, SNAP91, SNHG3, SNORA48, SNORD10, SNORD66, SNORD97, SNRNP200, SNX22, SOAT2, SOCS2, SOD3, SORBS3, SOX2, SP100, SP5, SP6, SP9, SPATA46, SPEG, SPI1, SPMIP1,
SPMIP3, SPMIP6, SPRY2, SPTSSB, SRRD, SSH1, SSR3, SSUH2, ST2, ST3GAL1, ST3GAL6, ST6GAL1, ST7-AS1, ST7L, STAB1, STARD4-AS1, STAT3, STAT5A, STAU2, STAU2-AS1, STC1, STK40, STX5, SULT1A1, SULT1A2,
SULT1A3, SULT1A4, SULT2A1, SUV39H1, SVEP1, TAMALIN, TANGO2, TAP1, TAPT1-AS1, TAS2R5, TBX18, TBX19, TBX2, TBX4, TBX5-AS1, TCF12, TCP11L2, TDRD10, TEDC1, TEK, TEKT5, TENT5C, TERF2IP, TES, TESC,
TEX41, TFF3, TFPI, TGFBR3, TGM2, THAP7, THAP7-AS1, THBS1, THOC6, THUMPD1, TINAGL1, TIPE1, TJP2, TLR4, TLR9, TM2D2, TM4SF1, TM4SF5, TMA7, TMC6, TMEM119, TMEM165, TMEM204, TMEM209, TMEM26,
TMEM37, TMEM88, TMEM9, TMEM91, TNFRSF19, TNFRSF1A, TNPO1, TOP3B, TOR2A, TOX, TP53, TP53I11, TP63, TPM1, TRAF3IP2, TRAIP, TRAPPC4, TRAPPC6B, TRIM15, TRIM17, TRIM35, TRIM40, TRIM50, TRIM55, TRIM63,
TRIM66, TRIML1, TRMT2A, TSEN34, TSHB, TTC21B-AS1, TTC36, TTC39B, TTR, TXNDC2, TXNRD1, TXNRD2, UBA3, UBAC1, UBASH3A, UBE2E1, UBE2H, UBE2L3, UBN2, UBXN10, UBXN11, UCHL3, UCP3, UGCG, UNC13D,
UNC45A, UNC45B, UPB1, UPRT, USP15, USP20, UTP25, UVRAG, VAMP3, VAMP4, VIM, VPS18, VSIG2, VSTM2L, VWA5A, WDR37, WDR74, WFDC1, WNT11, WT1, YDJC, YPEL1, YWHAE, ZBED5-AS1, ZBTB16,
ZBTB32, ZDHHC17, ZEB1, ZFC3H1, ZFPM1, ZFPM2, ZFR, ZIC4, ZIM2, ZMYND8, ZNF117, ZNF219, ZNF276, ZNF280A, ZNF280B, ZNF282, ZNF425, ZNF436, ZNF474, ZNF503, ZNF526, ZNF536, ZNF595, ZNF653, ZNF718,
ZNF77, ZNF781, ZNF782, ZNF792, ZNRD2-DT, ZP1, ZSCAN31
